diabetes mellitus, transient neonatal, 2
Homo sapiens, GenCC gene-disease validity submissions

Identifier: MONDO:0012480

Genes (1):
- ABCC8 (ATP binding cassette subfamily C member 8): strong (unknown, Genomics England PanelApp); strong (autosomal dominant, Labcorp Genetics (formerly Invitae)) PMID:16885549 PMID:17317760
